myotube cell development
Sus scrofa, Gene Ontology annotations

The process aimed at the progression of a myotube cell over time, from initial commitment of the cell to a specific fate, to the fully functional differentiated cell. Myotubes are multinucleated cells that are formed when proliferating myoblasts exit the cell cycle, differentiate and fuse.

Identifier: GO:0014904
Parent terms: is a striated muscle cell development; part of myotube differentiation
Child terms with annotated genes: skeletal muscle fiber development (10)
Aspect: biological process
Evidence codes: IEA electronic annotation

Genes annotated directly (1):
- MYOD1 (myogenic differentiation 1): involved in, IEA

Further genes annotated to more specific terms (10):
- COL6A1 (collagen type VI alpha 1 chain)
- MYORG (myogenesis regulating glycosidase)
- FRMD4B (FERM domain containing 4B)
- PPP3CB (protein phosphatase 3 catalytic subunit beta)
- KLHL40 (kelch like family member 40)
- CAV2 (caveolin 2)
- ACTA1 (actin alpha 1, skeletal muscle)
- SELENON (selenoprotein N)
- RYR1 (ryanodine receptor 1)
- CNTNAP1 (contactin associated protein 1)
